Relations of Homo sapiens GRHL2 in MSigDB transcription factor motif sets, through Pathway Commons

GRHL2 has its expression controlled by AR; EN1; FOXO4; HLF; HNF4A; LEF1; MAZ; POU2F1; POU3F1; RXRB; SOX5; SP1; TCF3; TFAP2A; TFAP2C; TFCP2; ZBTB14; ZEB1.